Organism: Homo sapiens
Source: Enrichr library Virus-Host PPI P-HIPSTer 2020
Set type: human proteins that interact, or are predicted to interact, with a virus or viral protein
Resource: http://phipster.org/

Genes (32):
- SRC (SRC proto-oncogene, non-receptor tyrosine kinase)
- GSK3B (glycogen synthase kinase 3 beta)
- ESR1 (estrogen receptor 1)
- SUMO1 (small ubiquitin like modifier 1)
- CDK2 (cyclin dependent kinase 2)
- GRB2 (growth factor receptor bound protein 2)
- TRIB3 (tribbles pseudokinase 3)
- YWHAG (tyrosine 3-monooxygenase/tryptophan 5-monooxygenase activation protein gamma)
- YWHAZ (tyrosine 3-monooxygenase/tryptophan 5-monooxygenase activation protein zeta)
- YWHAH (tyrosine 3-monooxygenase/tryptophan 5-monooxygenase activation protein eta)
- YWHAB (tyrosine 3-monooxygenase/tryptophan 5-monooxygenase activation protein beta)
- SIRT1 (sirtuin 1)
- CD8A (CD8 subunit alpha)
- YWHAE (tyrosine 3-monooxygenase/tryptophan 5-monooxygenase activation protein epsilon)
- SFN (stratifin)
- TARS1 (threonyl-tRNA synthetase 1)
- CSNK2A1 (casein kinase 2 alpha 1)
- BRCA1 (BRCA1 DNA repair associated)
- VCAM1 (vascular cell adhesion molecule 1)
- TRIM28 (tripartite motif containing 28)
- CTNNB1 (catenin beta 1)
- SQSTM1 (sequestosome 1)
- ELAVL1 (ELAV like RNA binding protein 1)
- BAG3 (BAG cochaperone 3)
- AP2A1 (adaptor related protein complex 2 subunit alpha 1)
- ATM (ATM serine/threonine kinase)
- YWHAQ (tyrosine 3-monooxygenase/tryptophan 5-monooxygenase activation protein theta)
- FN1 (fibronectin 1)
- VCP (valosin containing protein)
- RAD23B (RAD23 nucleotide excision repair protein B)
- STAT3 (signal transducer and activator of transcription 3)
- STAT1 (signal transducer and activator of transcription 1)

Gene list: Human betaherpesvirus 7 capsid maturation protease (gene: U53)
